positive regulation of membrane potential
Bos taurus, Gene Ontology annotations

Any process that activates or increases the frequency, rate or extent of establishment or extent of a membrane potential, the electric potential existing across any membrane arising from charges in the membrane itself and from the charges present in the media on either side of the membrane.

Identifier: GO:0045838
Synonyms: elevation of membrane potential; up regulation of membrane potential; up-regulation of membrane potential; upregulation of membrane potential
Parent terms: is a regulation of membrane potential
Child terms with annotated genes: positive regulation of mitochondrial membrane potential (2)
Aspect: biological process
Evidence codes: IEA electronic annotation

Genes annotated directly (1):
- VPS54 (VPS54 subunit of GARP complex): involved in, IEA

Further genes annotated to more specific terms (2):
MFN1, VCP
